Organism: Macaca mulatta
Source: Gene Ontology annotations
Aspect: biological process
Evidence codes: IBA biological aspect of ancestor; IEA electronic annotation

Genes annotated directly (1):
- CYLD (CYLD lysine 63 deubiquitinase): involved in, IBA

Genes annotated directly: involved in, IEA (22):
OTUD4, OTUD1, USP20, SPATA2, BRCC3, TNFAIP3, STAMBPL1, OTUD5, USP33, USP27X, ZRANB1, USP8, PSMD14, USP13, STAMBP, USP25, SHMT2, ABRAXAS2, OTUB2, USP9X, OTUD7B, YOD1

GO term: protein K63-linked deubiquitination
A protein deubiquitination process in which a K63-linked ubiquitin chain, i.e. a polymer of ubiquitin formed by linkages between lysine residues at position 63 of the ubiquitin monomers, is removed from a protein.
Identifier: GO:0070536
Parent terms: is a protein deubiquitination
